BAG6
Homo sapiens, Harmonizome dataset Pathway Commons Protein-Protein Interactions

BCL2-associated athanogene 6. This gene was first characterized as part of a cluster of genes located within the human major histocompatibility complex class III region. This gene encodes a nuclear protein that is cleaved by caspase 3 and is implicated in the control of apoptosis. In addition, the protein forms a complex with E1A binding protein p300 and is required for the acetylation of p53 in response to DNA damage. Multiple transcript variants encoding different isoforms have been found for this gene. [provided by RefSeq, Jul 2008] (NCBI Entrez Gene Database, 7917)

Link: http://www.ncbi.nlm.nih.gov/gene/7917
Set type: interacting protein
Association: protein-protein associations from low-throughput or high-throughput protein-protein interaction data
Measurement: association by data aggregation

Genes (1029):
AARS1 ABCD1 ABCF1 ABRAXAS1 ABRAXAS2 ACACA ACLY ACOT13 ACOT8 ACSL4 ACSS2 ACTA2 ACTB ACTBL2 ACTG1 ACTG2 ACTN1 ACTN2 ACTN3 ACTN4 ACTR3 ACVR1B ADK AFDN AFG3L2
AGPAT5 AGR2 AHCY AHNAK AIFM1 AIMP1 AIMP2 AKAP8L AKR1C1 ALAD ALDH18A1 ALDH1B1 ALDH1L2 ALDH2 ALDOA ALYREF AMBRA1 AMFR ANP32B ANPEP ANTKMT ANXA1 ANXA11 ANXA2 ANXA7
AP1B1 AP2A1 AP2A2 AP2B1 AP2M1 AP3B1 AP3S1 APEH APLP2 APOBEC3C ARCN1 ARF1 ARF6 ARFGEF2 ARHGAP1 ARHGAP4 ARHGDIB ARHGEF1 ARHGEF2 ARHGEF7 ARL2 ARPC3 ARPC4 ARRB1 ASAH1
ATAD1 ATAD3A ATAD3C ATG7 ATL3 ATM ATN1 ATP1A1 ATP1A2 ATP1A3 ATP1A4 ATP2A1 ATP2A2 ATP2A3 ATP2B1 ATP2B2 ATP2B3 ATP2B4 ATP4A ATP5F1A ATP5F1B ATP5F1C ATP5PO ATP6V1A ATP6V1B2
ATP6V1H ATXN10 ATXN2 B2M BABAM1 BABAM2 BAG2 BMP2K BPNT1 BRCC3 BROX BUB3 BZW1 BZW2 C11orf58 C1QA C1QBP CACYBP CAMK2D CAND1 CANX CAP1 CAPG CAPN2 CAPZA1
CAPZA2 CAPZB CARD9 CARS1 CASP3 CAT CBFB CBS CBX3 CCDC22 CCDC8 CCT2 CCT3 CCT4 CCT5 CCT6A CCT7 CCT8 CD9 CD93 CDC37 CDK16 CDK18 CDK4 CDK5
CDKN1A CDKN2A CELF2 CES2 CFL1 CHI3L1 CHN2 CIAO1 CILK1 CKAP4 CKAP5 CLGN CLIC2 CLIC5 CLNS1A CLTA CLTB CLTC CLTCL1 CLU CNN2 CNOT1 CNOT10 CNOT11 CNOT3
COASY COG1 COG4 COG6 COLGALT1 COMT COPA COPB1 COPB2 COPE COPG1 COPG2 COPS2 COPS3 COPS4 COPS5 COPS6 COPS7A COPS7B COPS8 COPZ1 CORO1B CORO1C CORO7 CPNE1
CPSF6 CPSF7 CPT1A CRIPTO CSDE1 CSE1L CSNK2A1 CSNK2B CSTF2 CSTF3 CTCFL CTPS1 CTPS2 CTSB CTSE CUL2 CUL3 CUL4A CUL4B CUL5 CUL7 CUL9 CYFIP1 CYFIP2 CYLD
CYRIA CYRIB DAB2 DARS1 DCTN2 DDB1 DDOST DDX1 DDX18 DDX47 DDX6 DERL2 DHCR24 DHCR7 DHX15 DHX30 DHX9 DIABLO DIAPH1 DIMT1 DLD DLST DNAAF5 DNAJA1 DNAJA2
DNAJB1 DNAJB11 DNAJB12 DNAJC7 DNAJC9 DNM1 DNM1L DNM2 DNM3 DOCK8 DOT1L DPT DPYSL2 DRC9 DRG1 DSTN DTYMK DYNC1H1 DYNC1I2 DYNC1LI2 ECPAS EDN1 EEF1AKMT3 EEF1B2 EEF1D
EEF1G EEF2 EFEMP2 EFHD2 EFTUD2 EHD1 EIF2S3 EIF3B EIF3D EIF3F EIF3H EIF3I EIF3K EIF4A1 EIF4A2 EIF4G1 EIF4G3 EIF4H EIF5 EIF5B ELAVL1 ELMO1 ELMO2 ELOB ELOC
ELP1 EMG1 ENO1 EP300 EPB41 EPB41L2 EPN1 EPS15 ERGIC3 ERLIN1 ERLIN2 ESYT1 ESYT2 EXOC4 EXOC5 EXOC8 EZR FAF1 FAF2 FANCD2 FANCI FAR1 FARSB FAS FASN
FAU FBXW8 FDFT1 FEN1 FERMT3 FIG4 FKBP2 FKBP8 FLNA FLNB FLNC FLOT1 FLOT2 FN1 FNTB FSCN1 FUBP1 FUS FZD4 G6PD GADD45A GALE GALK1 GAPDH GAR1
GARS1 GART GDI1 GDI2 GET3 GET4 GFPT1 GFPT2 GLMN GLRA2 GLRX3 GLUD1 GMPS GNA12 GNA13 GNAI2 GNAI3 GNAL GNAO1 GNAS GNAT3 GNB4 GNE GPA33 GPN1
GRB2 GRK2 GRK3 GSK3B GSTK1 GSTO1 GTF2F2 GTPBP4 H1-5 H2AC1 H2AZ2 H2BC11 H2BC12L H3C15 HADHA HADHB HARS1 HAT1 HAVCR2 HDAC1 HEATR3 HECTD3 HLA-A HMGA1 HMGB1
HMGB2 HNF1A HNF4A HNRNPD HNRNPDL HNRNPF HNRNPH1 HNRNPH2 HNRNPK HNRNPM HNRNPR HNRNPUL1 HSP90AA1 HSP90AA2P HSP90AA4P HSP90AB1 HSP90AB2P HSP90AB4P HSP90B1 HSPA13 HSPA1B HSPA4L HSPA5 HSPA8 HSPA9
HSPD1 HSPG2 HUWE1 IARS1 IDH1 IDH2 IDI1 IER3 IGF2 IGF2BP3 IGF2R IGFBP5 IKBIP IKBKB IKBKG ILF3 ILK ILKAP IMMT IMPDH2 INSIG2 IPO4 IPO5 IPO7 IPO8
IPO9 IQGAP1 IQGAP2 IQGAP3 ITCH ITGA4 ITGA5 ITGAV ITGB1 ITGB2 KANK2 KARS1 KCTD10 KCTD12 KCTD3 KHSRP KIDINS220 KIF5A KIF5B KIF5C KLC1 KLC4 KLHL12 KNTC1 KPNA2
KPNB1 KRT1 KRT10 KRT18 KRT2 KRT31 KRT5 KTN1 LANCL1 LAP3 LARP4B LARS1 LASP1 LBP LCK LCP1 LDHA LDHB LGALS1 LGALS4 LMAN2 LPCAT1 LPCAT2 LRBA LRPPRC
LRRC59 LRRC8C LSM12 LTN1 M6PR MACF1 MAGED1 MAGED2 MAP4 MAP7 MAPK1 MAPK3 MAPK6 MAPK8 MAPRE1 MARS1 MAVS MCM2 MCM3 MCM4 MCM6 MDH2 MDM2 MDN1 MEST
METTL23 MINPP1 MOGS MPP1 MROH1 MRPL13 MRPS23 MRPS28 MRPS34 MRPS6 MRTO4 MSH2 MSN MTA2 MTR MVB12A MX1 MYDGF MYH10 MYH11 MYH14 MYH9 MYL12B MYL4 MYL6
MYL6B MYO1B MYO1C MYO1E MYO1F MYO6 NAA15 NACA NADSYN1 NAP1L1 NAPA NAPG NARS1 NAT10 NBL1 NCAPG NCBP1 NCKAP1 NCKAP1L NCR3 NCSTN NDUFA10 NDUFA2 NDUFA5 NDUFA6
NDUFA9 NDUFB11 NDUFS1 NDUFS3 NDUFV2 NECAP2 NEDD4 NEDD8 NEK9 NHP2 NIBAN1 NOMO1 NONO NOP58 NPLOC4 NPM1 NPY NR1H2 NRDC NSF NSRP1 NTPCR NUCLEOLIN NUDT16L1 NUP155
NUP205 NUP210 OAS3 OGDH OGDHL OLA1 OPLAH OSBP OTULINL OXSR1 PA2G4 PABPC1 PABPC3 PABPC4 PAFAH1B2 PAICS PASK PCBP1 PCBP2 PCK1 PCNA PDAP1 PDCD10 PDCD5 PDCD6
PDCD6IP PDE12 PDHA1 PDHB PDIA3 PDIA6 PDLIM5 PDS5A PDXK PELP1 PFKFB2 PFKL PFKM PFKP PGAM5 PGK1 PHB1 PHGDH PI4KA PICALM PIN1 PIP4K2C PKM PLA2G2A PLA2G4A
PLAA PLCD3 PLEK2 PLIN3 PLK1 PLOD1 PLOD3 PLPP2 PLS1 PLS3 POLD1 POLR1C POLR2C POLR2J PPA2 PPIA PPIB PPID PPM1G PPP1CA PPP1CB PPP1CC PPP2CA PPP2CB PPP2R1A
PPP2R2A PPP4C PPP5C PPT1 PRDX1 PRDX3 PRDX6 PRKACA PRKACB PRKAG1 PRKCA PRKCB PRKCD PRKDC PRMT1 PRMT2 PRMT5 PRNP PRPF19 PRPF4 PRPF40A PRPS2 PRR4 PSMA2 PSMA5
PSMA6 PSMB1 PSMB2 PSMB3 PSMB5 PSMC3 PSMC4 PSMC5 PSMC6 PSMD1 PSMD11 PSMD12 PSMD13 PSMD14 PSMD2 PSMD3 PSMD6 PSMD7 PSME3 PSMG1 PSMG2 PTER PTGES3 PTH PTK2B
PTN PTPN12 PUF60 PYCR3 PYGB QARS QKI RAB10 RAB11A RAB11B RAB35 RAB5B RAB5C RAB7A RAB8A RABGAP1 RAC1 RAC2 RACK1 RAE1 RALY RAN RAP1B RAP2B RARS1
RBBP4 RBM12 RBX1 RCC1 RCC2 RCN2 REG1B RIGI RIPK2 RNF126 RNF7 RNH1 RNPEP RPA1 RPA2 RPAP1 RPL10A RPL12 RPL13A RPL14 RPL15 RPL21 RPL23A RPL24 RPL27A
RPL28 RPL29 RPL31 RPL35 RPL36 RPL4 RPL5 RPL6 RPL7 RPL8 RPLP0 RPLP2 RPN1 RPS10 RPS15 RPS16 RPS23 RPS24 RPS25 RPS26 RPS6KA1 RPS6KA2 RPS6KA3 RPS7 RRM1
RSU1 RTCB RTRAF RUVBL2 S100A4 SAR1A SART3 SCAMP3 SCCPDH SCFD2 SCP2 SCRIB SCYL1 SDC2 SDHA SEC22B SEC23A SEC23B SEC24C SEC61A1 SEC61B SEC63 SEM1 SEPTIN2 SEPTIN7
SEPTIN9 SERBP1 SERP1 SERPINB1 SERPINB6 SERPINB8 SERPING1 SERPINH1 SET SETDB1 SF1 SF3A1 SF3A3 SF3B1 SFXN3 SGTA SH3BP1 SHMT2 SIPA1 SKP1 SLC1A5 SLC25A1 SLC25A12 SLC25A13 SLC25A24
SLC3A2 SLC7A5 SMAP2 SMARCB1 SMC1A SMC3 SMCHD1 SMG1 SMG5 SMG7 SMN2 SNAP23 SND1 SNRNP70 SNRPA SNRPB SNRPD3 SNRPE SNU13 SNX2 SPP1 SPTAN1 SPTBN1 SQOR SQSTM1
SRGN SRI SRP14 SRP68 SRP72 SRPRA SRSF1 SRSF3 SRSF9 SSB SSBP1 ST13 ST13P4 STARD10 STAT1 STAT3 STIP1 STOM STON2 STRN3 STUB1 STX4 STX5 STXBP2 STXBP3
SUB1 SUN2 SUPT16H SUPT5H SURF4 SYNCRIP TAC1 TAGLN2 TALDO1 TARS1 TCAF1 TCP1 TDRD12 TECR TENT5A TFAM TFRC TGM2 TIMM50 TK1 TKFC TKT TLN1 TMPO TNPO1
TNPO2 TOMM20 TP53 TP53BP1 TP53I3 TP63 TPM3 TPP1 TPR TPT1 TRAF1 TRAF2 TRAF6 TRAP1 TRIM28 TRIP13 TSC22D1 TSG101 TSPAN10 TSPYL4 TTC39B TTC9C TTLL12 TTR TUBAL3
TUBB TUBB1 TUBB2A TUBB3 TUBB4A TUBB4B TUBB6 TUBB8 TUFM U2AF1 UBA1 UBA52 UBA7 UBC UBD UBE2L3 UBE2M UBE2N UBE2O UBE3C UBE4A UBL4A UBL7 UBQLN1 UBQLN4
UBR2 UBXN1 UFD1 UIMC1 UNC45A UQCRC2 USP13 USP15 USP28 USP39 USP7 VAC14 VAMP2 VAPA VAPB VARS1 VASP VCL VCP VDAC2 VPS26A VPS28 VPS35 VSNL1 WASHC5
WDHD1 WDR11 WDR20 WDR77 WRAP73 XPO1 XPO4 XPO5 XPO7 XPOT XRCC4 XRCC5 XRCC6 XRN1 YBX1 YES1 YTHDF2 YWHAB YWHAE YWHAG YWHAH YWHAQ YWHAZ ZFAND2B ZFYVE9
ZMPSTE24 ZW10 ZWILCH ZYX
